# histone chaperone activity

Organism: Danio rerio
Source: Gene Ontology annotations
Aspect: molecular function
Evidence codes: IBA biological aspect of ancestor; IEA electronic annotation; ISS sequence or structural similarity

Binding to and carrying a histone or a histone complex to unload or deposit it as a nucleosome. The histone can be newly synthesized or result from nucleosome disassembly (either spontaneously, or by a histone chaperone).

Genes annotated directly (5):
- anp32e (acidic nuclear phosphoprotein 32 family member E): enables, ISS
- prdm12b (PR domain containing 12b): enables, IEA
- spty2d1 (SPT2 chromatin protein domain containing 1): enables, ISS
- vps72a (vacuolar protein sorting 72 homolog a): enables, IBA
- vps72b (vacuolar protein sorting 72 homolog b): enables, IBA

Further genes annotated to more specific terms (1):
chaf1a

Identifier: GO:0140713
Synonyms: histone carrier activity
Parent terms: is a protein carrier activity
Child terms with annotated genes: H3-H4 histone complex chaperone activity (1)
